GO term: negative regulation of translation in response to endoplasmic reticulum stress
Species: Gallus gallus
Database: Gene Ontology annotations
Description: Any process that stops, prevents, or reduces the frequency, rate or extent of translation as a result of endoplasmic reticulum stress.
Identifier: GO:1902010
Synonyms: down regulation of protein biosynthetic process involved in ER stress response; down regulation of protein biosynthetic process involved in response to endoplasmic reticulum stress; down regulation of protein biosynthetic process involved in response to ER stress; down-regulation of protein biosynthetic process involved in ER stress response; down-regulation of protein biosynthetic process involved in response to endoplasmic reticulum stress; down-regulation of protein biosynthetic process involved in response to ER stress
Parent terms: is a negative regulation of translation in response to stress; is a regulation of translation in response to endoplasmic reticulum stress
Aspect: biological process
Evidence codes: IEA electronic annotation

Genes annotated directly (1):
- SESN2 (sestrin 2): involved in, IEA
